# ONECUT1 (one cut homeobox 1)

Organism: Homo sapiens
Source: ChEA3, Enrichr query co-occurrence library
Content: the 300 genes that most often appear with the factor in gene lists submitted for enrichment analysis

Co-occurring genes (297):
ONECUT2, PAX6, PTP4A3, TINAGL1, PROX1, CACNA1A, FOXA2, EGR1, NR2F2, NR5A2, FOXA1, ZBTB16, SOX9, SLC6A2, FOS, BHLHE40, PITX2, MAFB, AURKB, LPAR1, ESR1, DLEC1, FOXQ1, GATA4, ESRRG,
MECOM, SOCS2, PXDN, JUN, NR4A2, ATF3, NTRK2, EBF3, POU4F1, NCOA3, NFIB, EBF1, MYC, MEIS2, HOOK2, KLF4, CEBPA, GFRA1, ZIC1, PPARGC1A, LHX2, CCND1, NFIA, EGFR, NR2F1,
INSM1, DDIT4, NEUROD1, ZFHX3, EN2, CYP26A1, TBX3, SALL1, GBX2, FBF1, NPPC, VSIG2, LRIG1, POU3F2, BCL6, SOCS3, FOSL2, GATA3, GDF15, LHFPL3, PAX7, LHX1, RUNX1, PCDHB16, CXXC1,
PAX2, IGFBP2, FGFR2, TFAP2A, EGR2, DLK1, HHEX, CELSR1, EFNA2, SOX2, CDX2, KLF6, CHD6, POU3F1, OTX2, POLR2D, SGK1, EBF2, CCN1, FOXD3, OSER1, POU3F3, IGF1, FANCA, IRS1,
NR5A1, LOXL2, PRDM16, CDKN1A, RUNX1T1, FGFR3, PAX3, WT1, PAX5, GATA6, ASCL1, TWIST1, LMX1B, THBS1, ID2, ISL1, FZD9, CADM1, CYP1B1, DUSP6, SOX11, GADD45G, SOAT2, PSMA7, MSX1,
PDHX, LEF1, ZFHX4, CITED2, ID3, LHX9, NEUROG2, BTG2, TBX15, LHX5, PPARG, MAF, EPAS1, PDPK1, MEIS1, CUX2, CXCL12, ZIC2, PDE10A, GATA2, CCND2, FOXC1, CCN2, NELL2, FOXB1,
PLXNC1, RFX4, DUSP12, CADPS2, IGFBP3, GATD3, BMP2, SLC4A4, ARID5B, DDR2, ADH7, EGR3, SHOX2, CXCL10, HHAT, PDGFRA, ANK1, CDH2, TCF7L2, KIF26B, PAH, TBX2, SEMA6A, PLPPR3, SOX1,
HNF1B, GFI1, HNF4A, S100G, FZR1, FADS1, NRN1, BDNF, SLC7A2, PRDM1, SLC38A4, NTN1, SIX3, CAMK2N1, BARHL2, SOX5, BARX1, ERBB4, PBX1, NR2E1, SREBF1, NEFL, SHANK2, SMAD3, BCL11A,
TFAP2C, TFAP2B, SLC1A2, CPEB1, GNG4, NFATC2, LHX8, ETS1, ZIC4, BCL11B, ZFP36L1, INHBA, ID4, CDH6, CYP21A2, BMP7, TRPM2, MYCN, PCDH8, LGALSL, NFIL3, GLI2, CEBPB, NGFR, FZD8,
CACNA1E, CPNE1, CASZ1, IRX5, MYB, DSP, FOXF2, IRX1, FGFR1, EMX2, FOXP1, RORA, EPHA2, PHLDA1, SIM2, LMX1A, RELN, CEBPD, SFMBT2, PDK4, IRX3, CAMK2B, IGF2BP1, NR4A1, JAG1,
COL2A1, UNCX, CYP26B1, IRS2, TBX4, SATB2, EN1, ALX4, CHAC1, MELTF, GRIK3, PITX1, KLF10, CBFA2T3, HSPB1, EOMES, AKR1B1, SIM1, PCDH1, ADRA2A, ARHGEF26, CDH4, SOX6, NRG1, NNMT,
ERBB3, MSX2, HAND2, FLRT2, KRT18, SIX2, INHBB, NRXN1, IGFBP4, DLGAP2, IRX2, ADCYAP1, SALL3, RARA, SGK3, DMRTA2, SHH, IGFBP1, PPARA, JUNB, RGS16, ELOVL6
